GO term: Mon1-Ccz1 complex
Species: Canis lupus familiaris
Database: Gene Ontology annotations
Description: A protein complex that functions as a guanine nucleotide exchange factor (GEF) and converts Rab-GDP to Rab-GTP. In S. cerevisiae, this complex consists of at least Mon1 and Ccz1, and serves as a GEF for the Rab Ypt7p.
Identifier: GO:0035658
Parent terms: is a guanyl-nucleotide exchange factor complex; part of late endosome
Aspect: cellular component
Evidence codes: IBA biological aspect of ancestor; IEA electronic annotation

Genes annotated directly (4):
- CCZ1 (CCZ1 vacuolar protein trafficking and biogenesis associated): part of, IEA; IBA
- MON1A (MON1 homolog A, secretory trafficking associated): part of, IBA; IEA
- MON1B (MON1 homolog B, secretory trafficking associated): part of, IBA; IEA
- RMC1 (regulator of MON1-CCZ1): part of, IEA; IBA
